nucleus (GO:0005634)
Caenorhabditis elegans, WormEnrichr library GO Cellular Component GeneRIF Predicted zscore

Set type: genes predicted for the term from their co-expression with genes already linked to it

Genes (200):
rcor-1, glp-1, dcap-2, snpc-4, lex-1, him-17, gld-3, scc-1, nos-3, mre-11, cye-1, srgp-1, pole-1, hcp-4, R119.1, wago-1, wdr-5.3, smc-6, tim-1, pqn-59, ubr-5, gon-4, sftb-1, top-2, deps-1,
gon-14, trcs-2, cpb-3, dut-1, clk-2, sas-1, rrf-3, gsox-1, ced-9, ppm-1.D, rnr-1, sur-2, rmh-1, sep-1, mes-4, npp-21, npp-10, duo-3, ints-7, emb-5, scc-2, C08F8.3, T16G12.6, B0511.12, set-21,
dna-2, spt-16, nmy-2, C50E3.5, tmem-131, apc-17, ani-2, plk-1, F46B6.5, sqv-5, T05F1.2, usip-1, cbd-1, mcm-10, mcm-7, nfi-1, dpy-28, pold-1, tftc-3, Y43E12A.3, brf-1, xpo-1, dsh-2, F26G1.1, cku-70,
usp28, gpa-16, athp-1, lin-36, ekl-6, hcp-1, bltp-2, mbtr-1, puf-8, apr-1, nop-1, chs-1, orc-1, nefr-1, kin-4, drsh-1, npp-9, efl-1, hrde-1, let-711, sel-5, Y24F12A.1, crml-1, ythc-2, nemp-1,
spd-2, athp-2, smgl-2, F23D12.2, pig-1, zyg-9, cfim-2, mcm-2, npp-14, sin-3, T07F8.4, ints-2, cyk-4, wee-1.3, sgo-1, R11D1.1, hcp-2, msh-6, Y77E11A.7, usp-48, Y53F4B.9, lin-54, W04A8.6, R09A8.2, ubq-1,
hsr-9, tlk-1, zyg-12, zen-4, duo-1, pcaf-1, ulp-2, npp-3, npp-8, smc-4, ari-1.4, mcm-3, mel-28, ulp-1, isw-1, knl-2, unc-71, T07C4.3, swsn-7, gex-3, mut-7, C50B6.3, tbck-1, hcp-6, lin-13,
C32D5.10, him-1, ints-4, met-2, prp-8, spd-5, icp-1, imb-3, ani-1, cdt-2, hira-1, aap-1, D1044.6, citk-2, mip-2, K12D12.5, npp-7, C50F2.2, pash-1, smc-3, sumv-1, rod-1, tbc-2, T24D1.2, rif-1.1,
orc-4, dscc-1, apc-1, nasp-2, nos-1, npp-6, npp-15, gei-6, klp-19, drp-1, lin-35, patr-1, F31F6.2, ect-2, mat-1, xpf-1, Y48G1C.8, C49F5.6, dnsn-1, aspm-1, F25G6.9, rsa-2, dog-1, spr-5, ctf-4
